regulation of neurotransmitter uptake
Canis lupus familiaris, Gene Ontology annotations

Any process that modulates the frequency, rate or extent of the directed movement of a neurotransmitter into a neuron or glial cell.

Identifier: GO:0051580
Synonyms: regulation of neurotransmitter import; regulation of neurotransmitter reuptake
Parent terms: is a regulation of neurotransmitter transport
Regulates: regulates neurotransmitter uptake
Child terms with annotated genes: negative regulation of neurotransmitter uptake (3); positive regulation of neurotransmitter uptake (1); regulation of dopamine uptake involved in synaptic transmission (3); regulation of serotonin uptake (3)
Aspect: biological process
Evidence codes: IEA electronic annotation

Genes annotated directly (1):
- DRD2 (dopamine receptor D2): involved in, IEA

Further genes annotated to more specific terms (6):
GDNF TOR1A SNCA PRKN NOS1 GPM6B
